Organism: Homo sapiens
Source: DSigDB
Evidence: PubChem bioassay activity

Targets (1):
- NR1I2 (nuclear receptor subfamily 1 group I member 2): Potency 11.2202 uM

Compound: ETHALFLURALIN
